Organism: Homo sapiens
Source: Probes & Drugs

Targets (6):
- AR (androgen receptor): biochemical pActivity 4.4
- ESRRG (estrogen related receptor gamma): biochemical pActivity 7.86
- ESR1 (estrogen receptor 1): cellular pActivity 4.99
- CYP3A4 (cytochrome P450 family 3 subfamily A member 4): biochemical pActivity 4.7
- ALDH1A1 (aldehyde dehydrogenase 1 family member A1): biochemical pActivity 4.7
- ESR2 (estrogen receptor 2): biochemical pActivity 5.01; cellular pActivity 4.89

Compound: p-Cumylphenol
